Organism: Homo sapiens
Source: miEAA, NPInter mature

microRNAs (22):
hsa-miR-1225-3p hsa-miR-144-3p hsa-miR-16-1-3p hsa-miR-181a-3p hsa-miR-203a-3p hsa-miR-205-3p hsa-miR-302c-3p hsa-miR-30a-3p hsa-miR-30d-3p hsa-miR-30e-3p hsa-miR-3143 hsa-miR-323a-3p hsa-miR-378c hsa-miR-4324 hsa-miR-4329 hsa-miR-532-3p hsa-miR-548d-3p hsa-miR-548k hsa-miR-610 hsa-miR-619-3p hsa-miR-624-3p hsa-miR-646

microRNA set: CDC14B
